# nucleocytoplasmic transport

Organism: Canis lupus familiaris
Source: Gene Ontology annotations
Aspect: biological process
Evidence codes: IBA biological aspect of ancestor; IEA electronic annotation; ISS sequence or structural similarity

The directed movement of molecules between the nucleus and the cytoplasm.

Genes annotated directly (1):
- ANP32A (acidic nuclear phosphoprotein 32 family member A): involved in, IBA; IEA; ISS

Genes annotated directly: involved in, IEA (20):
AAAS, CHADL, CITED1, LOC119867725, LOC609753, NUP155, NUP160, NUP205, NUP35, NUP58, NUP88, NUP98, NUTF2, NXT2, RAN, RANBP1, RANBP17, XPO1, XPO7, XPOT

Further genes annotated to more specific terms (148):
RITA1 NUP42 PRICKLE1 ALKBH5 LTV1 FAM53C ZC3H11A RBM15B A0A8I3MM34 C12orf50 NUP107 DDX25 NUP188 CALR DESI1 DDX39B CSE1L A0A8I3PQB1 STAT3 A0A8I3Q3D9 A0A8I3PA33 ATXN1 A0A8I3NQX9 ENY2 A0A8I3N554
NEMF LZTS2 HIKESHI SRSF3 THOC2 NXF1 NUP50 PCID2 IPO11 LOC102153616 THOC1 E2F3 THOC3 AKIRIN2 POM121C APPL2 TERT IPO13 IPO7 STRADA KPNA6 MALT1 LOC119868495 NCBP2L XPO5
TGFB1 A0A8I3PQH9 RPAIN NOP9 TRAF3IP2 RBM8A POLDIP3 IPO4 NCBP3 SIRT6 APPL1 NUP153 SEC13 EIF4ENIF1 IPO5 FAM53B TPR NUP62CL SNUPN XPO4 A0A8I3S5C9 A0A8I3MWH0 PTTG1IP A0A8I3N669 KPNB1
KPNA5 RANBP2 CDAN1 KPNA3 GLE1 A0A8I3MJX0 RBM33 A0A8I3PC57 LOC100688271 FAM53A KPNA7 CHTOP BCL3 RANGRF A0A8I3Q5X1 HEATR3 DDX39A A0A8I3N3J2 A0A8I3PLD1 FYTTD1 SEM1 A0A8I3NXY6 BUD23 IPO8 XPO6
CCHCR1 THOC6 LOC119866208 SDAD1 IPO9 EIF6 NUP133 THOC7 ALYREF TNPO2 THOC5 HTATIP2 SMURF1 STRADB SSB MDN1 NPM1 SARNP NUP214 A0A8I3N0Z8 NCBP1 ATF2 NOL6 NUP54 IWS1
SPRN PHAX TNPO1 LOC492024 KPNA4 KPNA1 EIF4A3 RANBP3 NUP93 A0A8I3MZE1 RANBP3L NMD3 NUP85 LOC611908 CDKN1A NUP62 TNPO3 LSG1 MCM3AP HNRNPA2B1 GPN3 STK3 NOTCH1

Identifier: GO:0006913
Parent terms: is a nuclear transport
Child terms with annotated genes: nuclear export (108); import into nucleus (77)
